GO term: spermidine synthase activity
Species: Schizosaccharomyces pombe
Database: Gene Ontology annotations
Description: Catalysis of the reaction: S-adenosylmethioninamine + putrescine = 5'-methylthioadenosine + spermidine.
Identifier: GO:0004766
Parent terms: is a transferase activity, transferring alkyl or aryl (other than methyl) groups
Aspect: molecular function
Evidence codes: IBA biological aspect of ancestor; IEA electronic annotation

Genes annotated directly (1):
- srm1 (spermidine synthase): enables, IEA; IBA
